Organism: Schizosaccharomyces pombe
Source: PomBase single-locus phenotype annotations

Genes whose perturbation gives this phenotype (4):
- ogm1 (ER membrane protein O-mannosyltransferase Ogm1): ogm1delta (deletion, microscopy) PMID:15948957
- ogm4 (ER membrane O-mannosyltransferase Ogm4): ogm4delta (deletion, microscopy) PMID:15948957
- rng8 (protein Rng8): rng8delta (deletion, microscopy) PMID:24798735
- rng9 (protein Rng9): rng9delta (deletion, microscopy) PMID:24798735

Phenotype: branched septum
A cell phenotype observed in the vegetative growth phase of the life cycle in which a cell forms a septum that has branches. For example, the septum may be Y-shaped.
Identifier: FYPO:0003439
Synonyms: branched septum during vegetative growth
Parent terms: is a abnormal septum morphology during vegetative growth
